Organism: Homo sapiens
Source: GenCC gene-disease validity submissions

Genes (1):
- HDAC8 (histone deacetylase 8): strong (x-linked, Ambry Genetics); strong (x-linked, Labcorp Genetics (formerly Invitae)) PMID:19605684 PMID:22885700; definitive (x-linked, G2P) PMID:22885700 PMID:22889856; strong (x-linked, PanelApp Australia) PMID:24403048 PMID:30614194

Disease: Cornelia de Lange syndrome 5
Identifier: MONDO:0010471
